# TUBEROUS SCLEROSIS 1 (disorder)

Organism: Homo sapiens
Source: DisGeNET, all sources
Class: Disease or Syndrome

Score 0.3 or more (2):
TSC1, TSC2

Score below 0.1, mostly text-mined (30):
- MTOR (mechanistic target of rapamycin kinase)
- TP53 (tumor protein p53)
- ABL1 (ABL proto-oncogene 1, non-receptor tyrosine kinase)
- KIF1A (kinesin family member 1A)
- CASP3 (caspase 3)
- CD19 (CD19 molecule)
- COL5A1 (collagen type V alpha 1 chain)
- FLT1 (fms related receptor tyrosine kinase 1)
- MTTP (microsomal triglyceride transfer protein)
- NOTCH1 (notch receptor 1)
- PIK3CA (phosphatidylinositol-4,5-bisphosphate 3-kinase catalytic subunit alpha)
- PIK3CB (phosphatidylinositol-4,5-bisphosphate 3-kinase catalytic subunit beta)
- PIK3CD (phosphatidylinositol-4,5-bisphosphate 3-kinase catalytic subunit delta)
- PIK3CG (phosphatidylinositol-4,5-bisphosphate 3-kinase catalytic subunit gamma)
- PRKAA1 (protein kinase AMP-activated catalytic subunit alpha 1)
- PRKAA2 (protein kinase AMP-activated catalytic subunit alpha 2)
- PRKAB1 (protein kinase AMP-activated non-catalytic subunit beta 1)
- PSEN1 (presenilin 1)
- PTEN (phosphatase and tensin homolog)
- SLC12A3 (solute carrier family 12 member 3)
- SORD (sorbitol dehydrogenase)
- STK11 (serine/threonine kinase 11)
- TKT (transketolase)
- VEGFA (vascular endothelial growth factor A)
- RASD2 (RASD family member 2)
- DCDC2 (doublecortin domain containing 2)
- TESC (tescalcin)
- SHANK3 (SH3 and multiple ankyrin repeat domains 3)
- MIR19B1 (microRNA 19b-1)
- MIR193B (microRNA 193b)

UMLS: C1854465
